# Hmx3 (H6 homeobox 3)

Organism: Mus musculus
Source: DoRothEA, low-confidence levels D and E
Confidence scale: A (highest, curated) to E (lowest, predicted from motifs or co-expression)

Confidence E, positive mode of regulation (422):
A2m, Abcc4, Abi2, Abraxas1, Acbd6, Actr8, Adamts20, Add1, Adgrl2, Adh1, Adipoq, Afap1l2, Aldoa, Aldoart1, Aldoart2, Alk, Allc, Als2, Amd1, Amd2, Anapc5, Angpt1, Ankrd46, Anks6, Ankzf1,
Anxa10, Arfgef1, Arl8b, Ascl3, Atox1, Atp13a3, Atp2b2, Atp6v1b1, Atp9b, Azin2, Baat, BC061212, BC080695, Bcdin3d, Bdh1, Best3, Bid, Bivm, Bnipl, Brd9, C130073F10Rik, C87414, C87499, C87977, Caap1,
Cabcoco1, Cacna1c, Cbfa2t2, Ccdc146, Ccdc150, Cd302, Cd320, Cd40lg, Cdc25b, Cdh12, Cdh18, Cdk11b, Cdkal1, Cdr2l, Cds2, Celf1, Cep350, Cer1, Cers6, Cfap299, Cfap69, Chd6, Chmp2b, Chrm5, Clasp1,
Clcf1, Clec2m, Cnot3, Cnr1, Cntrl, Col27a1, Coq8b, Corin, Cp, Cpq, Cps1, Cramp1, Crb3, Csf1r, Csn3, Cspp1, Ctdspl2, Cwh43, Cybb, Cylc1, Cyria, Dab1, Daglb, Ddx52, Decr1,
Defb29, Dennd5b, Dhrs7, Dkk2, Dlx5, Dmd, Dnah5, Dnajb7, Dpagt1, Dph1, Edn1, Eif3b, Elf3, Ell2, Elmo2, Enpp2, Epn1, Erbb3, Ercc5, Erg, Ermard, Ermardl2, Fabp2, Fam135a, Fam53c,
Far2, Fbxl13, Fcer1a, Fcgr4, Fcrl6, Fer, Fgf7, Fpr-rs3, Fpr-rs4, Fpr-rs6, Fpr-rs7, Frem1, Fut4, Gabra1, Galnt11, Galnt15, Gapvd1, Gas2l3, Ghr, Gigyf2, Glb1l3, Glod4, Gmnc, Gon4l, Gpatch2,
Gpcpd1, Gpr18, Grip1, Hdac8, Heatr6, Hmcn1, Hnrnpu, Hp, Hsd11b1, Hsp90ab1, Ice2, Idh3a, Ids, Ifnar1, Ift88, Il11ra1, Il11ra2, Il16, Il23r, Immt, Ipcef1, Iscu, Ivns1abp, Kbtbd6, Kbtbd7,
Kcna3, Kcnmb2, Kdelr2, Kdm5a, Kdr, Kif20b, Kif26a, Klhl2, Klhl23, Klre1, Klrh1, Klri1, Klri2, Krt84, Krtap1-5, Krtap5-2, Lmbrd2, Lnx1, Lpar1, Lpar3, Lrrcc1, Lsm12, Lypd8, Macc1, Macf1,
Magee1, Mapk8, Marcks, Marf1, Mark3, Masp1, Mei1, Mgam, Mia2, Mrpl27, Msantd3, Msra, Mtif3, Mylk4, Myo18a, Naaladl2, Nbas, Ncoa7, Nek9, Nf1, Nfkbie, Nhlrc2, Nhlrc3, Nphp4, Nras,
Nrg1, Nt5c1b, Nuak2, Oma1, Oog1, Oog2, Oog3, Oog4, Opn1mw, Or10c1, Or10h28, Or11g1, Or6c3, Or6c68, Or7e173, Or7e174, Or7e175, Or7e176, Or7e177, Osbpl10, Pak3, Paqr8, Pcdh11x, Pcdh15, Pcdhb16,
Pced1b, Pcyt1b, Pde7b, Pds5a, Phf20l1, Phf3, Piwil4, Pkd1l2, Plcz1, Ppm1j, Ppp4r3b, Ppp6r2, Pramel1, Pramel11, Pramel12, Pramel13, Pramel14, Pramel15, Pramel16, Pramel17, Pramel39-ps, Pramel4, Pramel48, Pramel5, Pramel52-ps,
Pramel55, Pramel6, Pramel7, Prkch, Proser1, Prpsap2, Prr30, Prss58, Psme4, Psmf1, Psmg1, Ptch1, Ptges2, Ptgfr, Pyroxd2, Rab9b, Rabggtb, Rabif, Ranbp3l, Rangrf, Rbbp8, Rbm33, Rcc2, Rfx4, Rims2,
Ripk1, Ripply2, Rnf122, Rnf17, Rtn4, S100pbp, Saa4, Samd11, Samd14, Sart3, Sash1, Scara5, Scgn, Sclt1, Scn2a, Scn5a, Sephs1, Serinc5, Serpinb9, Serpinb9b, Serpinb9c, Serpinb9d, Serpinb9e, Serpinb9f, Serpinb9g,
Serpinb9h, Serpini2, Shkbp1, Shoc2, Slc25a19, Slc25a37, Slc30a4, Slc30a5, Slc6a2, Smad7, Smc5, Snca, Sntg1, Soat1, Sorbs2, Sp5, Spata20, Spata7, Spink10, Spink11, Spinkl, Sri, Srprb, Srsf3, Stip1,
Stk39, Stt3a, Stum, Svopl, Syne2, Sytl4, Szrd1, Tanc1, Taok1, Tbc1d32, Tceal8, Tecrl, Tek, Tenm2, Tep1, Tesk2, Tespa1, Tex14, Tex30, Thoc2, Timd4, Tinag, Tjp1, Tle4, Tll1,
Tln2, Tlr8, Tmc1, Tmco4, Tmem107, Tmem109, Tmem132b, Tmem156, Tmem62, Tnfrsf19, Tnfsf15, Tnip3, Tnrc6b, Tomm34, Trdmt1, Trim10, Trim75, Triml2, Triqk, Trp63, Tshz1, Tusc3, U2af1, Ubap2, Ube2e1,
Ubtf, Uqcrh, Usp30, Uty, Vamp4, Veph1, Wdfy3, Wdr11, Xcl1, Xpnpep3, Xpot, Zbtb9, Zc3h12c, Zc3h12d, Zfp37, Zfp558, Zfp592, Zfp644, Zfp74, Zhx3, Zmym2, Zswim2
